Structure: P3.a
Species: Caenorhabditis elegans
Database: Alliance of Genome Resources curated wild-type expression
Description: descendent cell of P3, anterior
Identifier: WBbt:0006879
Parent terms: is a post-embryonic cell

Genes expressed here (4):
- ceh-6 (Homeobox protein ceh-6): (Nematoda Life Stage, immunohistochemistry) PMID:11171402
- cki-1 (Cyclin-dependent kinase inhibitor 1): (Nematoda Life Stage, in situ reporter) PMID:9716524
- nlp-26 (Neuropeptide-Like Protein): (L3 larva Ce, in situ reporter) PMID:32439759; (L2 larva Ce, in situ reporter) PMID:32439759
- ref-2 (Zinc finger transcription factor ref-2): (Nematoda Life Stage, immunohistochemistry) PMID:12091304
